Organism: Homo sapiens
Source: Enrichr library GeDiPNet 2023
Set type: genes associated with a disease
Resource: http://gedipnet.bicnirrh.res.in/

Genes (69):
- ALX4 (ALX homeobox 4)
- AMER1 (APC membrane recruitment protein 1)
- ARID1A (AT-rich interaction domain 1A)
- ASXL1 (ASXL transcriptional regulator 1)
- BCOR (BCL6 corepressor)
- BCORL1 (BCL6 corepressor like 1)
- BRCA2 (BRCA2 DNA repair associated)
- BUB1 (BUB1 mitotic checkpoint serine/threonine kinase)
- BUB1B (BUB1 mitotic checkpoint serine/threonine kinase B)
- BUB3 (BUB3 mitotic checkpoint protein)
- CDC73 (cell division cycle 73)
- CDKN1C (cyclin dependent kinase inhibitor 1C)
- CEP57 (centrosomal protein 57)
- CHEK2 (checkpoint kinase 2)
- COL6A3 (collagen type VI alpha 3 chain)
- CTCF (CCCTC-binding factor)
- CTNNB1 (catenin beta 1)
- DGCR8 (DGCR8 microprocessor complex subunit)
- DICER1 (dicer 1, ribonuclease III)
- DIS3L2 (DIS3 like 3'-5' exoribonuclease 2)
- DLG2 (discs large MAGUK scaffold protein 2)
- DMRT3 (doublesex and mab-3 related transcription factor 3)
- DROSHA (drosha ribonuclease III)
- EXT2 (exostosin glycosyltransferase 2)
- GATA4 (GATA binding protein 4)
- GLIPR1 (GLI pathogenesis related 1)
- GPC3 (glypican 3)
- GPC4 (glypican 4)
- H19 (H19 imprinted maternally expressed transcript)
- H19-ICR
- HDAC4 (histone deacetylase 4)
- IGF2 (insulin like growth factor 2)
- KCNQ1 (potassium voltage-gated channel subfamily Q member 1)
- KCNQ1OT1 (KCNQ1 opposite strand/antisense transcript 1)
- MAP3K1 (mitogen-activated protein kinase kinase kinase 1)
- MAP3K4 (mitogen-activated protein kinase kinase kinase 4)
- MAX (MYC associated transcriptional regulator X)
- MLLT1 (MLLT1 super elongation complex subunit)
- MYCN (MYCN proto-oncogene, bHLH transcription factor)
- NHS (NHS actin remodeling regulator)
- NONO (non-POU domain containing octamer binding)
- NR0B1 (nuclear receptor subfamily 0 group B member 1)
- NR5A1 (nuclear receptor subfamily 5 group A member 1)
- NSD1 (nuclear receptor binding SET domain protein 1)
- PALB2 (partner and localizer of BRCA2)
- PAX6 (paired box 6)
- PCSK9 (proprotein convertase subtilisin/kexin type 9)
- PHF21A (PHD finger protein 21A)
- PIK3CA (phosphatidylinositol-4,5-bisphosphate 3-kinase catalytic subunit alpha)
- POU6F2 (POU class 6 homeobox 2)
- PTCH1 (patched 1)
- REST (RE1 silencing transcription factor)
- SETBP1 (SET binding protein 1)
- SIX1 (SIX homeobox 1)
- SIX2 (SIX homeobox 2)
- SOX9 (SRY-box transcription factor 9)
- SRY (sex determining region Y)
- TCN2 (transcobalamin 2)
- TP53 (tumor protein p53)
- TRIM28 (tripartite motif containing 28)
- TRIM37 (tripartite motif containing 37)
- TRIP13 (thyroid hormone receptor interactor 13)
- TTN (titin)
- VAMP7 (vesicle associated membrane protein 7)
- VHL (von Hippel-Lindau tumor suppressor)
- WT1 (WT1 transcription factor)
- WWOX (WW domain containing oxidoreductase)
- XPO5 (exportin 5)
- ZFPM2 (zinc finger protein, FOG family member 2)

Gene set: Nephroblastoma
